# negative regulation of mitochondrial membrane potential (GO:0010917)

Organism: Homo sapiens
Source: miEAA, GO Annotations mature

microRNAs (1):
hsa-miR-181b-5p
